PMC9924891-12094 2023 3108 MOESM1 ESM.xlsx-Mutated Genes-FLT3 FLT3
Homo sapiens, Enrichr library Rummagene kinases

Study: PMC9924891
Set type: gene sets mined from supplementary tables of open-access papers
Resource: https://rummagene.com/

Genes (413):
PTPRA, HPS3, MYH13, PLOD1, TNRC18, UBR5, RUNX1T1, PTPRT, UGT2B11, KIF21A, SH3RF2, UGT2B17, ACSL3, U2AF1, FAT2, SETBP1, DNAH7, SMC1A, OBSCN, ELF4, RAI14, KRT13, PPP2R5E, BOLA2B, ILDR1,
ST18, KDR, ANAPC4, C1S, LAMB1, PABIR3, NRAS, ATP2B3, LAMB2, STAG2, LARP1B, CIT, KIAA1217, KMT2C, CXCL16, TRPM3, DIS3, KRAS, MYOF, NCOA3, SKAP1, SLC9A9, DAAM2, KLK1, SEMA4A,
CACNA1E, ATP8B2, SEPTIN4, COL2A1, LRFN3, NRDE2, IQCN, CHL1, STARD13, DST, TRPM6, EIF5B, RUNX1, PKM, XPO4, NRXN2, ABCA5, CCNE2, PKD1L2, KDM6A, PLEKHH1, PAN2, PTPDC1, UBR4, ABCA6,
UHRF2, PHF6, RAPGEF2, APOB, ARL6IP1, LAMA3, SRSF2, LY75, CWH43, PKHD1L1, SCN1A, EP300, ZYG11B, NF1, CYBB, KLHL18, HSPA4, ALDH7A1, ADIG, FANCI, NFU1, BCORL1, CNOT3, GALNT18, NCOA2,
NCAPH, PRUNE2, UBA1, PHIP, SPATA31A7, MAP2, PDE4DIP, TCF12, ABCA4, DDX52, RANBP2, TCP11L2, TTBK1, CATSPERT, DNMT3A, ACSF3, ADGRL4, FAT1, BPIFC, DYNC1H1, PCDHA4, THRAP3, BRINP3, CROCC, DNAH2,
ADAM20, IQGAP3, TAS2R3, TRPM1, VWA8, AHNAK2, USP9X, MTOR, KLHL7, CHD6, GOLM1, ASXL1, AHNAK, BTBD10, PKHD1, NPY2R, RUBCN, SIGLEC24P, EIF2S3, CDH23, ROS1, AKAP11, FAT4, PSME4, SLC16A7,
GRM8, CACNA1B, FLT1, TACC2, DNAH3, ANKS1A, BAZ2B, VPS26B, TRIM14, RASA1, FREM2, CNTNAP5, GABRG3, TNFSF10, EZR, EIF2S3B, MED12, VWA3B, PRKAA2, LNX1, SYNJ1, PAF1, GOLGA4, WT1, SMG7,
GPR179, ARHGAP35, CSMD1, PRX, FBXO7, AMT, DOP1B, SPATA31C2, FRMPD3, NFIX, TG, IPO7, XIRP2, ZBTB3, ATRNL1, DNAH10, UGT2B15, PROSER1, TPR, ZFHX4, ADGRG4, WIF1, SNRNP48, ARHGAP6, CREBBP,
CSMD3, SF3B1, DNAH11, CSNK1A1, IGSF5, CASR, MUC17, RNF2, SCLT1, PPP2R2A, GRIA3, TEK, MROH2B, PRDM1, IDH2, EZH2, ACACB, NLK, FILIP1, TP53, MTFR2, CACNA2D3, QRICH2, CALR, SIGLEC1,
PTPN11, CTNNA2, MAP7D2, KIF1B, COL12A1, TTBK2, PBRM1, LY75-CD302, SMC3, KATNA1, ZNF423, KCNA4, BSN, BMAL1, PLSCR1, EPPK1, COL1A1, HSPG2, SLC26A9, MUC16, CCNA1, DCTN1, FCGBP, PLXNA2, MYLK,
RFX7, ADAMTS17, ZFHX3, SLIT2, ADAMTS19, MUC5B, HMCN1, PDZD2, IPO11, SPATA31A1, NBEAL1, NCOA6, SPATA31A5, VARS2, VPS13D, TLCD3B, SPATA20, KIF15, KIT, TNC, HEPHL1, UGT2B7, HERC1, FAM13A, UGT2B4,
NPAS3, CCNT1, MYH11, KAT6B, IDH1, MTA2, PRKAR2B, CELF1, TTN, SPG11, USP19, TMEM131, VPS13B, ATAD2, APC, BIRC6, MST1R, DYSF, SORL1, SIGLECL1, LCOR, RYR3, GDI2, NMUR2, SPATA31A6,
CELSR3, SPTB, DNAH9, LRP1B, MEFV, ALMS1, XRN1, NPM1, CHD4, PCDHA10, UNC79, MTUS1, PLP1, GABBR1, TP53BP2, SH3TC2, RAPGEF6, PHACTR1, MDN1, PRDM16, HIVEP1, HIVEP3, DMD, SPATA31C1, BOLA2,
PRKD2, RAD21, PLXNA4, BRWD1, RBM11, ZCRB1, DNMT3B, NKTR, ITIH5, SPEN, SFI1, HNRNPK, GPATCH8, SLC4A7, TENT4B, SUMO2, SLC43A1, ITGA1, TJAP1, CCDC18, MPHOSPH9, ANK1, SYNE1, DIS3L2, RNF213,
PFKM, EFL1, GMEB1, ALG13, VPS13C, SDK1, PARP14, ADAMDEC1, UGT2B10, E2F8, TET2, CEBPA, PCLO, CUL9, RYR1, MTHFD1, KIF5B, PLCE1, SCN2A, BTAF1, FRYL, SLA2, PRRG4, SPATA31A3, CMYA5,
DMXL2, GATA2, PHF3, ANK2, NAA35, LRP2, FIG4, MYCBP2, PTK2B, PLOD2, EPG5, SPATA31E1, LRP1, AKAP9, EDC4, GRIK4, DDR2, HUWE1, ATF7IP, COL5A3, IFT74, SETD2, SUCLA2, NEB, TMEM63B,
DNAH17, MTMR3, CACNB2, ELOVL5, UGT2B28, SUZ12, SENP6, USH2A, RALGPS2, PRPF8, PTPRF, PKD2, RIPOR1
